# apical protein localization

Organism: Danio rerio
Source: FishEnrichr library Phenotype GeneRIF
Set type: genes linked to the term through PubMed papers that mention both

Genes (14):
ap1b1, atp1a1a.1, cc2d2a, clrn1, crb1, crb2a, crb2b, crb3a, dync1h1, llgl2, pals1a, prkci, rab6a, rab8a
